Organism: Homo sapiens
Source: Harmonizome
curated annotations of genes with biological processes

ABL1, PPP2CA, PPP2CB (positive regulation of microtubule binding)
SUPV3L1 (cytoplasmic RNA surveillance; The set of processes involved in identifying and degrading defective or aberrant RNAs within the cytoplasm. (Gene Ontology, GO_0071026))
RPRD1A, RPRD1B, SUB1 (RNA polymerase II promoter clearance)
ADIPOR1, ADIPOR2, APLP2, APPL1, CSNK2B, SLC27A1 (adiponectin-activated signaling pathway; A series of molecular signals initiated by the binding of adiponectin to a receptor on the surface of a cell, and ending with regulation of a downstream cellular process, e.g. transcription. (Gene Ontology, GO_0033211))
ADAM9, ATP13A2, D2HGDH, LRRK2, PRKN, SLFN14 (response to manganese ion; Any process that results in a change in state or activity of a cell or an organism (in terms of movement, secretion, enzyme production, gene expression, etc.) as a result of a manganese ion stimulus. (Gene Ontology, GO_0010042))
JMJD6 (histone demethylation; The modification of histones by removal of methyl groups. (Gene Ontology, GO_0016577))
ATP1B1, ATP1B2, ATP1B3, DLG1 (regulation of potassium ion import; Any process that modulates the frequency, rate or extent of potassium ion import. (Gene Ontology, GO_1903286))
ALDH2 (regulation of serotonin biosynthetic process)
SLC26A2 (sulfate transmembrane transport; The directed movement of sulfate across a membrane. (Gene Ontology, GO_1902358))
SEPHS1, SEPHS2 (selenocysteine metabolic process; The chemical reactions and pathways involving selenocysteine, an essential component of glutathione peroxidase and some other proteins. (Gene Ontology, GO_0016259))
APOD, TNC (peripheral nervous system axon regeneration; The regrowth of axons outside the central nervous system (outside the brain and spinal cord) following an axonal injury. (Gene Ontology, GO_0014012))
PEX16, PEX19 (protein localization to peroxisome; A process in which a protein is transported to, or maintained at, a location in a peroxisome. (Gene Ontology, GO_0072662))
CSF1R (macrophage colony-stimulating factor signaling pathway; A series of molecular signals initiated by the binding of the cytokine macrophage colony-stimulating factor (M-CSF) to a receptor on the surface of a cell, and ending with regulation of a downstream cellular process, e.g. transcription. (Gene Ontology, GO_0038145))
ATM, STOX1 (cellular response to nitrosative stress)
TMEM106A (CD86 biosynthetic process)
GHITM, LETM1, SLC8B1 (calcium export from the mitochondrion)
JAM3, KIF14, PTGER4 (negative regulation of integrin activation; Any process that stops, prevents, or reduces the frequency, rate, or extent of integrin activation. (Gene Ontology, GO_0033624))
SLC9B2 (lithium ion transport)
AP2A1, CLTC, TGFB1 (negative regulation of hyaluronan biosynthetic process; Any process that stops, prevents or reduces the frequency, rate or extent of hyaluronan biosynthetic process. (Gene Ontology, GO_1900126))
SHTN1 (endoplasmic reticulum polarization)
BCAR1, BCAR3, FBXW7-AS1, EDN1, EDNRB, PTK2B (endothelin receptor signaling pathway; A series of molecular signals initiated by an endothelin receptor binding to one of its physiological ligands, and proceeding with the activated receptor promoting the exchange of GDP for GTP on the alpha-subunit of an associated heterotrimeric G-protein complex. Ends with regulation of a downstream cellular process, e.g. transcription. (Gene Ontology, GO_0086100))
MAP3K20, PPP1R10 (regulation of mitotic DNA damage checkpoint)
SLC27A1, SLC27A4 (medium-chain fatty acid transport; The directed movement of medium-chain fatty acids into, out of or within a cell, or between cells, by means of some agent such as a transporter or pore. A medium-chain fatty acid is a fatty acid with a chain length of between C6 and C12. (Gene Ontology, GO_0001579))
BMP4, MAGI2 (axis elongation; The developmental growth that results in the elongation of a line that defines polarity or symmetry in an anatomical structure. (Gene Ontology, GO_0003401))
CSF1R, EPHA2, LRP5, SCRIB (mammary gland duct morphogenesis; The process in which anatomical structures of the mammary ducts are generated and organized. Mammary ducts are epithelial tubes that transport milk. (Gene Ontology, GO_0060603))
DDX49 (regulation of rRNA stability)
SORL1 (negative regulation of neurofibrillary tangle assembly; Any process that stops, prevents or reduces the frequency, rate or extent of neurofibrillary tangle assembly. (Gene Ontology, GO_1902997))
TERF1, TERF2 (negative regulation of telomeric D-loop disassembly)
ACTB, CHAF1B, SCRIB, TJP1 (protein localization to adherens junction; Any process in which a protein is transported to, and/or maintained at the adherens junction. (Gene Ontology, GO_0071896))
FZD4, GPI, WNT11, WNT5A (Wnt signaling pathway, calcium modulating pathway; The series of molecular signals initiated by binding of a Wnt protein to a receptor on the surface of the target cell where activated receptors leads to an increase in intracellular calcium and activation of protein kinase C (PKC). (Gene Ontology, GO_0007223))

Collection: GO Biological Process Annotations 2023
